Organism: Rattus norvegicus
Source: Rat Genome Database disease ontology annotations
Evidence codes: ISO sequence orthology

Genes annotated directly (1):
- Pparg (peroxisome proliferator-activated receptor gamma): ISO from OMIM; ISO from ClinVar PMID:10523018

Disease: familial partial lipodystrophy type 3
A familial partial lipodystrophy characterized by autosomal dominant inheritance that has material basis in mutation in the PPARG gene on chromosome 3p25.
Identifier: DOID:0070204
Synonyms: familial partial lipodystrophy associated with PPARG mutations; FPLD3; PPARG-related familial partial lipodystrophy; PPARG-related FPLD
Parent terms: is a familial partial lipodystrophy; is a autosomal dominant disease
